# left ventricular failure

Organism: Drosophila melanogaster
Source: Alliance of Genome Resources disease annotations
Evidence codes: IEA electronic annotation

A congestive heart failure that is characterized by dysfunction of the left ventricle, resulting insufficient delivery of blood to vital organs.

Associated genes (8):
- AdoR (Adenosine receptor): marker via orthology, IEA based on Adora1 (Rno)
- AMPdeam (AMP deaminase): implicated via orthology, IEA based on AMPD1 (Hsa)
- Argk1 (Arginine kinase 1): marker via orthology, IEA based on CKB (Hsa), CKM (Hsa)
- Argk2 (Arginine kinase 2): marker via orthology, IEA based on CKB (Hsa), CKM (Hsa)
- CG14740 (uncharacterized protein): marker via orthology, IEA based on Cs (Rno)
- kdn (knockdown): marker via orthology, IEA based on Cs (Rno)
- Nhe2 (Na[+]/H[+] hydrogen exchanger 2): marker via orthology, IEA based on Slc9a3 (Rno)
- srl (spargel): marker via orthology, IEA based on Ppargc1a (Rno)

Identifier: DOID:0051064
Synonyms: left heart failure; left ventricular dysfunction; left ventricular dysfunctions
Parent terms: is a Ventricular Dysfunction
